Organism: Homo sapiens
Source: miEAA, NPInter mature

microRNAs (13):
hsa-miR-1206, hsa-miR-122-3p, hsa-miR-1266-5p, hsa-miR-1288-3p, hsa-miR-134-5p, hsa-miR-224-3p, hsa-miR-3118, hsa-miR-3164, hsa-miR-4259, hsa-miR-516a-3p, hsa-miR-516b-3p, hsa-miR-522-3p, hsa-miR-601

microRNA set: PCSK2
